Organism: Caenorhabditis elegans
Source: WormBase development annotations

Genes expressed at this stage: WBPaper00040986 (106):
- his-72 (Histone H3.3 type 2)
- tbx-37 (T-box protein 37)
- moe-3 (CCCH-type zinc finger protein moe-3)
- lin-1 (ETS domain-containing protein)
- hlh-16 (BHLH domain-containing protein)
- ref-2 (Zinc finger transcription factor ref-2)
- nhr-79 (Nuclear hormone receptor family member nhr-79;Nuclear receptor domain-containing protein)
- lin-13 (Zinc finger protein lin-13)
- sup-37 (C2H2-type domain-containing protein)
- nhr-49 (NR LBD domain-containing protein;Nuclear hormone receptor family member nhr-49)
- unc-130 (Forkhead box protein unc-130)
- tlp-1 (Zinc finger protein tlp-1)
- T22C8.3 (C2H2-type domain-containing protein)
- pgp-2 (ABC-type xenobiotic transporter)
- mel-28 (Protein mel-28)
- nhr-25 (Nuclear hormone receptor family member nhr-25)
- rbm-26 (C3H1-type domain-containing protein;RRM domain-containing protein)
- ceh-41 (Homeobox domain-containing protein)
- mir-57 (ncRNA)
- hlh-1 (Myoblast determination protein 1 homolog)
- myrf-2 (Myelin regulatory factor homolog 2, N-terminal)
- pbrm-1 (Bromo domain-containing protein;HMG box domain-containing protein)
- nhr-2 (Nuclear hormone receptor family member nhr-2)
- lsy-27 (Zinc finger protein lsy-27)
- fkh-4 (Forkhead box protein fkh-4)
- nob-1 (Homeobox protein nob-1)
- ZK185.1 (C2H2-type domain-containing protein;Coiled-coil domain-containing protein 52)
- sdz-38 (C2H2-type domain-containing protein)
- cep-1 (Transcription factor cep-1)
- pes-1 (Forkhead box protein pes-1)
- cwn-1 (Protein Wnt-1)
- alr-1 (Homeobox ARX homolog alr-1)
- irx-1 (Putative iroquois-class homeodomain protein irx-1)
- nhr-69 (Nuclear hormone receptor family member nhr-69)
- egl-5 (Homeobox protein egl-5)
- dpl-1 (Transcription factor dpl-1)
- pax-3 (Paired box protein 3 homolog)
- nhr-23 (Nuclear hormone receptor family member nhr-23)
- lir-2 (C2H2-type domain-containing protein)
- egl-27 (Egg-laying defective protein 27;GATA-type domain-containing protein)
- ceh-43 (Homeobox domain-containing protein;Homeobox protein ceh-43)
- sea-1 (T-box transcription factor 18)
- sma-9 (Transcription factor sma-9)
- mab-5 (Homeobox protein mab-5)
- cdc-5L (Cell division cycle 5-like protein)
- eef-1A.1 (Elongation factor 1-alpha)
- saeg-2 (Suppressor of activated egl-4 protein 2)
- hnd-1 (Hand transcription factor 1)
- zip-9 (BZIP domain-containing protein)
- ceh-27 (Homeobox domain-containing protein)
- sdz-28 (BTB domain-containing protein)
- skr-8 (Skp1-related protein)
- elt-6 (Transcription factor elt-6)
- dsl-1 (Delta-like protein dsl-1)
- cnd-1 (Neurogenic differentiation factor 1)
- aptf-4 (Transcription factor aptf-4)
- nhr-68 (NR LBD domain-containing protein;Nuclear hormone receptor family member nhr-68)
- lin-26 (Transcription factor lin-26)
- pgp-3 (Multidrug resistance protein pgp-3)
- hlh-26 (Helix-loop-helix protein 26)
- lin-32 (Protein lin-32)
- dpy-31 (Zinc metalloproteinase dpy-31)
- hlh-3 (Helix-loop-helix protein 3)
- vab-7 (Homeobox protein vab-7)
- tbx-38 (T-box protein 38)
- dhhc-10 (Palmitoyltransferase)
- sdc-2 (Sex determination and dosage compensation protein sdc-2)
- elt-2 (Transcription factor elt-2)
- lin-11 (Protein lin-11)
- hsp-3 (Heat shock 70 kDa protein C)
- mml-1 (BHLH domain-containing protein;Protein WBSCR14 homolog)
- F16B12.6 (DUF7747 domain-containing protein)
- ceh-6 (Homeobox protein ceh-6)
- pros-1 (Homeobox protein prospero homolog 1)
- ceh-36 (Homeobox protein ceh-36)
- nhr-57 (Nuclear hormone receptor family member nhr-57)
- tps-2 (Alpha,alpha-trehalose-phosphate synthase;Trehalose-6-phosphate phosphatase C-terminal domain-containing protein)
- gadr-1 (pseudo)
- attf-4 (AT hook-containing protein attf-4)
- hmg-1.2 (High mobility group protein 1.2)
- ceh-21 (Homeobox protein ceh-21)
- eor-1 (C2H2-type domain-containing protein;Zinc finger protein)
- ref-1 (Regulator of fusion ref-1)
- attf-2 (AT hook Transcription Factor family)
- pal-1 (Homeobox protein pal-1)
- hmg-11 (HMG)
- elt-1 (GATA-type domain-containing protein;Transcription factor elt-1)
- B0310.2 (C2H2-type domain-containing protein;Putative zinc finger protein B0310.2)
- end-1 (GATA-type domain-containing protein)
- tbx-8 (T-box transcription factor tbx-8)
- lin-39 (Homeobox protein lin-39)
- F21D5.9 (C2H2-type domain-containing protein)
- pha-4 (Defective pharyngeal development protein 4)
- glp-1 (glp-1/Notch intracellular domain)
- C25D7.10 (TPT domain-containing protein)
- C50F7.5 (Basic proline-rich protein)
- die-1 (C2H2-type domain-containing protein)
- ceh-32 (Homeobox protein ceh-32)
- mep-1 (MOG interacting and ectopic P-granules protein 1)
- isw-1 (Chromatin-remodeling complex ATPase chain isw-1)
- tbx-9 (T-box transcription factor tbx-9)
- madf-10 (MADF domain-containing protein)
- R144.3 (C2H2-type domain-containing protein)
- swsn-7 (ARID domain-containing protein;SWI/SNF chromatin remodeling complex subunit swsn-7)
- tbx-11 (Putative T-box protein 11)
- nfyb-1 (Nuclear transcription factor Y subunit nfyb-1)

Life stage: 172 min post first-cleavage Ce
The time period encompassing the 172nd minute post first cleavage at 20 Centigrade with respect to Sulston's lineage tree.
Identifier: WBls:0000283
Parent terms: is a occurrent; is a C. elegans life stage occurring during gastrulation; part of gastrulating embryo Ce
